# AZD7762

Organism: Homo sapiens
Source: DGIdb

Targets (4):
- CHEK1 (checkpoint kinase 1): inhibitor; GuideToPharmacology, TALC, TTD
- CHEK2 (checkpoint kinase 2): inhibitor; GuideToPharmacology, TALC
- FBXW7 (F-box and WD repeat domain containing 7): JAX-CKB
- TP53 (tumor protein p53): JAX-CKB
